Organism: Candidozyma auris
Source: Gene Ontology annotations
Aspect: molecular function
Evidence codes: IEA electronic annotation

Genes annotated directly: enables, IEA (6):
CJI97_004188, CJI97_001943, CJI97_000328, CJI97_004933, B9J08_004519, B9J08_004125

Further genes annotated to more specific terms (1):
CJI97_002027

GO term: translation release factor activity
Involved in catalyzing the release of a nascent polypeptide chain from a ribosome.
Identifier: GO:0003747
Parent terms: is a translation termination factor activity
Child terms with annotated genes: translation release factor activity, codon specific (2)
